microRNA set: CCUUAAC
Species: Gallus gallus
Database: miEAA, miRBase Seed family mature

microRNAs (1):
- gga-miR-1416-5p
